cardiac muscle cell fate commitment
Macaca mulatta, Gene Ontology annotations

The commitment of cells to specific cardiac muscle cell fates and their capacity to differentiate into cardiac muscle cells. Cardiac muscle cells are striated muscle cells that are responsible for heart contraction.

Identifier: GO:0060923
Synonyms: cardiomyocyte cell fate commitment; heart muscle cell fate commitment
Parent terms: is a muscle cell fate commitment; is a cardiac cell fate commitment; part of cardiac muscle cell differentiation
Child terms with annotated genes: cardiac pacemaker cell fate commitment (2)
Aspect: biological process
Evidence codes: IEA electronic annotation

Genes annotated directly (2):
- ACVR1 (activin A receptor type 1): involved in, IEA
- WNT3A (Wnt family member 3A): involved in, IEA

Further genes annotated to more specific terms (2):
TBX18, TBX5
